# peptidyl-serine ADP-deribosylation

Organism: Danio rerio
Source: Gene Ontology annotations
Aspect: biological process
Evidence codes: IBA biological aspect of ancestor; IEA electronic annotation; ISS sequence or structural similarity

The removal of ADP-ribose from ADP-ribosylserine.

Genes annotated directly (1):
- adprs (ADP-ribosylserine hydrolase): involved in, ISS; IBA; IEA

Identifier: GO:0140290
Parent terms: is a protein de-ADP-ribosylation
